Organism: Homo sapiens
Source: Enrichr library DSigDB
Set type: genes related to a drug: targets, kinase assay hits, perturbation signatures and literature links
Resource: http://tanlab.ucdenver.edu/DSigDB/DSigDBv1.0/

Genes (88):
- ABCC1 (ATP binding cassette subfamily C member 1 (ABCC1 blood group))
- AHR (aryl hydrocarbon receptor)
- AIFM1 (apoptosis inducing factor mitochondria associated 1)
- ALOX15B (arachidonate 15-lipoxygenase type B)
- AMD1 (adenosylmethionine decarboxylase 1)
- APP (amyloid beta precursor protein)
- ARNT (aryl hydrocarbon receptor nuclear translocator)
- ARSA (arylsulfatase A)
- ATAD5 (ATPase family AAA domain containing 5)
- ATM (ATM serine/threonine kinase)
- CASP3 (caspase 3)
- CASP6 (caspase 6)
- CASP8 (caspase 8)
- CASP9 (caspase 9)
- CBX1 (chromobox 1)
- CCL11 (C-C motif chemokine ligand 11)
- CCND1 (cyclin D1)
- CHRM1 (cholinergic receptor muscarinic 1)
- CHUK (component of inhibitor of nuclear factor kappa B kinase complex)
- CTNNB1 (catenin beta 1)
- CXCL8 (C-X-C motif chemokine ligand 8)
- CYP1A1 (cytochrome P450 family 1 subfamily A member 1)
- CYP1A2 (cytochrome P450 family 1 subfamily A member 2)
- CYP1B1 (cytochrome P450 family 1 subfamily B member 1)
- DIO2 (iodothyronine deiodinase 2)
- DRD1 (dopamine receptor D1)
- EGLN1 (egl-9 family hypoxia inducible factor 1)
- EHMT2 (euchromatic histone lysine methyltransferase 2)
- ENDOG (endonuclease G)
- ERAP1 (endoplasmic reticulum aminopeptidase 1)
- ESR1 (estrogen receptor 1)
- ESR2 (estrogen receptor 2)
- FEN1 (flap structure-specific endonuclease 1)
- FGF22 (fibroblast growth factor 22)
- FOS (Fos proto-oncogene, AP-1 transcription factor subunit)
- GEM (GTP binding protein overexpressed in skeletal muscle)
- GFER (growth factor, augmenter of liver regeneration)
- GLS (glutaminase)
- GREB1 (growth regulating estrogen receptor binding 1)
- GSK3A (glycogen synthase kinase 3 alpha)
- HIF1A (hypoxia inducible factor 1 subunit alpha)
- HSP90AA1 (heat shock protein 90 alpha family class A member 1)
- ICAM1 (intercellular adhesion molecule 1)
- IFNG (interferon gamma)
- IKBKB (inhibitor of nuclear factor kappa B kinase subunit beta)
- INSR (insulin receptor)
- JUN (Jun proto-oncogene, AP-1 transcription factor subunit)
- KDM4A (lysine demethylase 4A)
- MAPT (microtubule associated protein tau)
- MITF (melanocyte inducing transcription factor)
- MMP9 (matrix metallopeptidase 9)
- MPHOSPH8 (M-phase phosphoprotein 8)
- MYC (MYC proto-oncogene, bHLH transcription factor)
- NAE1 (NEDD8 activating enzyme E1 subunit 1)
- NCOA3 (nuclear receptor coactivator 3)
- NFKB1 (nuclear factor kappa B subunit 1)
- NFKBIA (NFKB inhibitor alpha)
- NR0B1 (nuclear receptor subfamily 0 group B member 1)
- NSD2 (nuclear receptor binding SET domain protein 2)
- ODC1 (ornithine decarboxylase 1)
- PIM1 (Pim-1 proto-oncogene, serine/threonine kinase)
- POLB (DNA polymerase beta)
- POLH (DNA polymerase eta)
- POLI (DNA polymerase iota)
- POLK (DNA polymerase kappa)
- PROS1 (protein S)
- PSIP1 (PC4 and SRSF1 interacting protein 1)
- PTGS2 (prostaglandin-endoperoxide synthase 2)
- RAC1 (Rac family small GTPase 1)
- RELA (RELA proto-oncogene, NF-kB subunit)
- RGS4 (regulator of G protein signaling 4)
- SENP6 (SUMO specific peptidase 6)
- SENP7 (SUMO specific peptidase 7)
- SENP8 (SUMO peptidase family member, NEDD8 specific)
- SIRT1 (sirtuin 1)
- SMN1 (survival of motor neuron 1, telomeric)
- SMN2 (survival of motor neuron 2, centromeric)
- SOD2 (superoxide dismutase 2)
- STK33 (serine/threonine kinase 33)
- STS (steroid sulfatase)
- SYK (spleen associated tyrosine kinase)
- TDP1 (tyrosyl-DNA phosphodiesterase 1)
- THRB (thyroid hormone receptor beta)
- TNF (tumor necrosis factor)
- TNFRSF10B (TNF receptor superfamily member 10b)
- TNFSF10 (TNF superfamily member 10)
- TRA (T cell receptor alpha locus)
- UBE2M (ubiquitin conjugating enzyme E2 M)

Set: IN1152 CTD 00001901
